# membrane coat (GO:0030117)

Organism: Homo sapiens
Source: miEAA, GO Annotations indirect mature

microRNAs (118):
- hsa-miR-1827
- hsa-miR-92b-3p
- hsa-miR-7854-3p
- hsa-miR-195-5p
- hsa-miR-500a-3p
- hsa-miR-548aj-3p
- hsa-miR-6884-5p
- hsa-miR-7106-5p
- hsa-miR-6818-3p
- hsa-miR-6732-3p
- hsa-miR-455-3p
- hsa-miR-3689a-3p
- hsa-miR-593-3p
- hsa-miR-7977
- hsa-miR-3689b-3p
- hsa-miR-497-5p
- hsa-miR-548ae-3p
- hsa-miR-4768-3p
- hsa-miR-1228-5p
- hsa-miR-6851-5p
- hsa-miR-15a-5p
- hsa-miR-5586-3p
- hsa-miR-485-5p
- hsa-miR-548am-3p
- hsa-miR-383-3p
- hsa-miR-6516-5p
- hsa-miR-339-5p
- hsa-miR-6780a-5p
- hsa-miR-4756-3p
- hsa-miR-6086
- hsa-miR-31-3p
- hsa-miR-654-5p
- hsa-miR-1292-3p
- hsa-miR-6134
- hsa-miR-548j-3p
- hsa-miR-10b-5p
- hsa-miR-186-5p
- hsa-miR-218-5p
- hsa-miR-4478
- hsa-miR-6883-5p
- hsa-miR-1247-3p
- hsa-miR-875-5p
- hsa-miR-5699-3p
- hsa-miR-6765-3p
- hsa-miR-3614-5p
- hsa-miR-10a-5p
- hsa-miR-30c-1-3p
- hsa-miR-3622b-3p
- hsa-miR-6800-3p
- hsa-miR-6895-3p
- hsa-miR-940
- hsa-miR-6499-3p
- hsa-miR-6788-5p
- hsa-miR-3689c
- hsa-miR-6513-5p
- hsa-miR-4421
- hsa-miR-377-5p
- hsa-miR-615-3p
- hsa-miR-15b-5p
- hsa-miR-548ah-3p
- hsa-miR-555
- hsa-miR-3606-5p
- hsa-miR-591
- hsa-miR-4468
- hsa-miR-16-5p
- hsa-miR-6502-3p
- hsa-miR-6849-3p
- hsa-miR-1-3p
- hsa-miR-6880-5p
- hsa-miR-4699-5p
- hsa-miR-544b
- hsa-miR-424-5p
- hsa-miR-6893-5p
- hsa-miR-3913-5p
- hsa-miR-548aq-3p
- hsa-miR-6779-5p
- hsa-miR-3144-3p
- hsa-miR-4433a-3p
- hsa-miR-548s
- hsa-miR-5582-3p
- hsa-miR-2467-3p
- hsa-miR-3689d
- hsa-miR-6808-5p
- hsa-miR-149-3p
- hsa-miR-6785-5p
- hsa-miR-4728-5p
- hsa-miR-887-5p
- hsa-let-7b-5p
- hsa-miR-450a-1-3p
- hsa-miR-32-5p
- hsa-miR-4722-5p
- hsa-miR-340-5p
- hsa-miR-3190-5p
- hsa-miR-6500-3p
- hsa-miR-7847-3p
- hsa-miR-3122
- hsa-miR-548x-3p
- hsa-miR-30b-3p
- hsa-miR-665
- hsa-miR-4649-3p
- hsa-miR-7160-5p
- hsa-miR-92a-3p
- hsa-miR-103a-3p
- hsa-miR-1273h-5p
- hsa-miR-3622a-3p
- hsa-miR-3929
- hsa-miR-34b-3p
- hsa-miR-541-3p
- hsa-miR-6838-5p
- hsa-miR-3678-3p
- hsa-miR-4684-5p
- hsa-miR-6799-5p
- hsa-miR-4452
- hsa-miR-3926
- hsa-miR-7162-3p
- hsa-miR-4693-3p
- hsa-miR-183-3p
- hsa-miR-30c-2-3p
